GO term: protein kinase CK2 complex
Species: Sus scrofa
Database: Gene Ontology annotations
Description: A protein complex that possesses protein serine/threonine kinase activity, and contains two catalytic alpha subunits and two regulatory beta subunits. Protein kinase CK2 complexes are found in nearly every subcellular compartment, and can phosphorylate many protein substrates in addition to casein.
Identifier: GO:0005956
Synonyms: casein kinase II complex
Parent terms: is a intracellular protein-containing complex; is a serine/threonine protein kinase complex
Aspect: cellular component
Evidence codes: IBA biological aspect of ancestor; IEA electronic annotation

Genes annotated directly (2):
- LY6G5B (lymphocyte antigen 6 family member G5B): part of, IEA; IBA
- CSNK2A1 (casein kinase 2 alpha 1): part of, IBA
